RUNX3 (RUNX family transcription factor 3)
Homo sapiens, ChEA3 tissue library, pancreas

Content: genes co-expressed with the factor in samples of this tissue

Co-expressed genes (300):
BCL11B, DOK2, AKNA, LSP1, ZEB2, PTPN6, CORO1A, NCKAP1L, IRF4, NFATC3, RIPOR2, DOCK8, PAX5, MYO1G, MOB3A, IL2RB, WAS, SASH3, P2RY13, PSTPIP1, MYO1F, FGR, STK10, NHERF2, ZNF366,
IL16, APOL3, ARHGAP9, ABI3, PIK3R5, GVINP1, RCSD1, GNLY, NKG7, SLA, PTPRC, NHSL2, DOCK2, SWT1, GIMAP5, BCL11A, MATK, SIGLEC14, SKAP1, GIMAP1, PTPRCAP, LCP2, SPI1, SNX20, ARHGAP25,
CD3E, BTN3A2, TBX21, CNTRL, GIMAP6, IRF8, CD2, TRAC, IKZF1, CSK, GIMAP2, TAGAP, CYTIP, FCGR3A, HCLS1, TYROBP, HCK, GMFG, HLA-DPB1, APBB1IP, AC009950.1, CD53, GZMA, CCR6, GZMB,
GIMAP7, SP140, TRAF3IP3, ARHGEF6, SP110, GIMAP4, SLAMF6, JAML, CASP1, SLC4A1, EVI2B, AL078584.1, STK17B, PIK3CG, SHE, GZMH, ZNF831, NCF4, TRAT1, CX3CR1, AIF1, UTS2, PRF1, CD48, CCL14,
IKZF3, TIPE2, SIGLEC9, POU2F2, IRAG2, PRDM1, PALMD, CLEC7A, CD52, EVI2A, RIN3, RASSF2, TRBC1, TAOK3, C1orf115, PPP1R16B, TMEM71, ERG, FGFBP2, CTB-133G6.1, FAM78A, FYB1, PYHIN1, CYTH4, DOK3,
C19orf38, AC005086.3, UBASH3A, LST1, TNFRSF8, TRIM38, SH2D3C, MEFV, SYK, NCF1, CD247, GPSM3, LCK, PTPN22, SH2D1A, C16orf54, CEACAM21, PLEK, CD300A, INPP5D, TASL, NLRC3, FCRL6, CYBB, LCP1,
ARHGAP15, CD37, CALHM6, ARHGAP30, CST7, IPCEF1, DEF6, GIMAP8, KLRB1, MEOX2, RASGRP4, TFEC, ICAM3, CD244, GBP5, PLEKHO2, DTHD1, C1orf162, MNDA, LILRA1, XXBAC-BCX360G3.2, XXBAC-BPG554J19.2, RAC2, ZFP91-CNTF, GAPT,
TLR10, S100A9, NOD2, PTPN7, GNGT2, THEMIS, FAM53B, RP11-457P14.6, KLF2, WDFY4, JAK3, ARHGDIB, LRRK2, FLI1, HSPA12B, PRKCB, BTK, BMS1P7, IFI16, CLEC10A, LRRC25, IRAK3, FAM107A, NFATC2, STAP1,
MPEG1, FGD3, KLRK1, CYRIA, TRGC2, PHACTR1, TXK, NCF1B, STK4, GPR65, NCR3, MEF2C, HLA-DPA1, AC079325.6, CLECL1, MBNL3, CARD8, CEACAM3, PYCARD, IGHV4-34, AC013264.1, NCF2, LY86, TNMD, C11orf21,
PRKCH, FNBP1, PIK3CD, KLRC4-KLRK1, SIGLEC17P, TNFSF8, JAK2, PREX2, ZNF75A, RBM38, CD5L, S100A8, ZEB1, FABP4, DISC1, FASLG, H4C13, DCLRE1C, HVCN1, FCHSD2, AQP9, THEMIS2, TRIM10, CR1, FCN1,
WIPF1, STX11, CCDC69, ARL11, GYPC, RP11-686D22.10, BIN2, RASAL3, VAV1, PHOSPHO1, SLAMF1, FPR1, CD34, APOBEC3D, LAPTM5, FPR2, RFTN1, C9orf78, IGSF6, GPR174, FLACC1, ARRB2, LILRA5, LILRA4, PEAK3,
TRGV7, TRGC1, POC1B, NME8, TRAK2, RREB1, ARAP2, ITGAM, LYN, SCLT1, BCL2, IGLL5, PRAM1, DNASE1L3, S100A12, ITGAL, PTPRE, GAB3, H2AC16, P2RY8, ABCC13, PRKCQ, RP11-1094M14.8, TLR1, NIN
